# immune-complex glomerulonephritis

Organism: Homo sapiens
Source: Harmonizome dataset DISEASES Text-mining Gene-Disease Association Evidence Scores
Set type: disease
Association: gene-disease associations from automated text-mining of biomedical literature
Measurement: association by text-mining

Genes (74):
- FTH1 (ferritin heavy chain 1)
- ALB (albumin)
- SLK (STE20 like kinase)
- CD79A (CD79a molecule)
- TRIAP1 (TP53 regulated inhibitor of apoptosis 1)
- PIGN (phosphatidylinositol glycan anchor biosynthesis class N)
- RARA (retinoic acid receptor alpha)
- TLR3 (toll like receptor 3)
- UAP1 (UDP-N-acetylglucosamine pyrophosphorylase 1)
- PGA3 (pepsinogen A3)
- PGA4 (pepsinogen A4)
- C5AR1 (complement C5a receptor 1)
- CFB (complement factor B)
- FTL (ferritin light chain)
- C3 (complement C3)
- SELP (selectin P)
- CCR1 (C-C motif chemokine receptor 1)
- TLR1 (toll like receptor 1)
- TLR7 (toll like receptor 7)
- TLR9 (toll like receptor 9)
- TG (thyroglobulin)
- DUOXA1 (dual oxidase maturation factor 1)
- F12 (coagulation factor XII)
- CENPV (centromere protein V)
- IGHA1 (immunoglobulin heavy constant alpha 1)
- CD4 (CD4 molecule)
- CFP (complement factor properdin)
- MPO (myeloperoxidase)
- EDA (ectodysplasin A)
- C4A (complement C4A (Chido/Rodgers blood group))
- SEMA4D (semaphorin 4D)
- CCR2 (C-C motif chemokine receptor 2)
- PTPN6 (protein tyrosine phosphatase non-receptor type 6)
- PREB (prolactin regulatory element binding)
- CCR5 (C-C motif chemokine receptor 5)
- FANCB (FA complementation group B)
- EPHA1 (EPH receptor A1)
- GNS (glucosamine (N-acetyl)-6-sulfatase)
- FN1 (fibronectin 1)
- KRT83 (keratin 83)
- CCL2 (C-C motif chemokine ligand 2)
- THY1 (Thy-1 cell surface antigen)
- CD55 (CD55 molecule (Cromer blood group))
- IL1B (interleukin 1 beta)
- CR2 (complement C3d receptor 2)
- CSN3 (casein kappa)
- SERPINA4 (serpin family A member 4)
- PTPRC (protein tyrosine phosphatase receptor type C)
- BCL2L11 (BCL2 like 11)
- KAT2B (lysine acetyltransferase 2B)
- TLR6 (toll like receptor 6)
- ITGAL (integrin subunit alpha L)
- TGFB1 (transforming growth factor beta 1)
- CCL5 (C-C motif chemokine ligand 5)
- PGM1 (phosphoglucomutase 1)
- CABIN1 (calcineurin binding protein 1)
- MYD88 (MYD88 innate immune signal transduction adaptor)
- MPV17 (mitochondrial inner membrane protein MPV17)
- FCGR2B (Fc gamma receptor IIb)
- GAS6 (growth arrest specific 6)
- MMP2 (matrix metallopeptidase 2)
- CR1 (complement C3b/C4b receptor 1 (Knops blood group))
- CFD (complement factor D)
- CFH (complement factor H)
- DNMT3B (DNA methyltransferase 3 beta)
- HAND2 (heart and neural crest derivatives expressed 2)
- SPG7 (SPG7 matrix AAA peptidase subunit, paraplegin)
- APCS (amyloid P component, serum)
- TLR5 (toll like receptor 5)
- NDUFA5 (NADH:ubiquinone oxidoreductase subunit A5)
- FCGR1A (Fc gamma receptor Ia)
- UMOD (uromodulin)
- AXL (AXL receptor tyrosine kinase)
- SDC2 (syndecan 2)
